GO term: 1,4-alpha-glucan branching enzyme activity
Species: Sus scrofa
Database: Gene Ontology annotations
Description: Catalysis of the transfer of a segment of a (1->4)-alpha-D-glucan chain to a primary hydroxyl group in a similar glucan chain.
Identifier: GO:0003844
Synonyms: 1,4-alpha-D-glucan:1,4-alpha-D-glucan 6-alpha-D-(1,4-alpha-D-glucano)-transferase activity; 1,4-glucan-6-(1,4-glucano)-transferase activity
Parent terms: is a hexosyltransferase activity
Aspect: molecular function
Evidence codes: IBA biological aspect of ancestor; IEA electronic annotation

Genes annotated directly (1):
- GBE1 (1,4-alpha-glucan branching enzyme 1): enables, IEA; IBA
